Gene set: hsa-miR-545
Species: Homo sapiens
Database: Harmonizome dataset TargetScan Predicted Conserved microRNA Targets
Description: microRNA 545. microRNAs (miRNAs) are short (20-24 nt) non-coding RNAs that are involved in post-transcriptional regulation of gene expression in multicellular organisms by affecting both the stability and translation of mRNAs. miRNAs are transcribed by RNA polymerase II as part of capped and polyadenylated primary transcripts (pri-miRNAs) that can be either protein-coding or non-coding. The primary transcript is cleaved by the Drosha ribonuclease III enzyme to produce an approximately 70-nt stem-loop precursor miRNA (pre-miRNA), which is further cleaved by the cytoplasmic Dicer ribonuclease to generate the mature miRNA and antisense miRNA star (miRNA*) products. The mature miRNA is incorporated into a RNA-induced silencing complex (RISC), which recognizes target mRNAs through imperfect base pairing with the miRNA and most commonly results in translational inhibition or destabilization of the target mRNA. The RefSeq represents the predicted microRNA stem-loop. [provided by RefSeq, Sep 2009] (NCBI Entrez Gene Database, 664614)
Link: http://www.targetscan.org/cgi-bin/targetscan/vert_70/targetscan.cgi?mirg=hsa-miR-545
Set type: microRNA
Association: target gene-microRNA associations predicted using conserved miRNA seed sequences
Measurement: association by computational motif search

Genes (795):
MEX3B, RBBP6, RPF1, RCOR1, EGFR, AMFR, USO1, PEX11A, USP9Y, GALNT13, PTBP3, GOLGA7, PTMA, MEX3D, ATP2B4, ACADSB, LRP1, KCNV1, SRP54, LUC7L, PDXDC1, ZNF280C, CLTCL1, RIC1, CTTN,
ADAMTS16, TDRKH, ARGLU1, ICA1L, SAXO6, MXRA7, DENND5A, TACC2, ANKRD50, MRPL50, TBC1D14, DDX42, PIP4K2C, UHMK1, CRK, LRP1B, LRP12, UQCC1, FLCN, AMER1, CCDC25, FBLN2, UBE2D1, NR1D2, MYEF2,
SLCO3A1, PTPRD, ISL1, EGR3, LRRC42, ATOSB, PSAT1, SHOC2, SEPTIN11, HNMT, CDKN2AIP, CYRIA, RMI1, CLINT1, SNX2, FGD5, MAP1B, DUSP1, UBTD2, APBB2, PABIR2, NYNRIN, TMT1A, DUSP11, ANKRD55,
TMEM192, GALK2, MRPL44, DNAJC3, CNIH4, FBXO30, IL1A, SPTBN1, CYP26B1, MEX3C, RNF38, N4BP2, ZC3H6, SORBS1, ARF5, NR3C1, RFFL, EPS8, RAVER1, TFEC, RAB6A, UBR5, PPCDC, RPIA, LGI2,
PLAGL1, EIF4E3, SLC5A7, TNKS2, FAM3D, RTCA, SLC25A12, CLDN12, POLQ, GCM1, OSBPL2, TMEM203, TAT, PLEKHA1, GTPBP4, XPNPEP3, ZNRF3, ARPC1B, GNAO1, MOSMO, SGCB, SCAF4, TBC1D8, SEC63, KLHL15,
C2orf42, FAM217B, H1-0, PAK2, CBX2, ILDR2, SLC33A1, SNN, MAX, TNFSF13B, CDC42SE2, WASL, RDX, LAX1, PROCR, FGF2, TENM2, SETD3, ARHGAP24, CAMK2B, GPR6, REEP1, SLC7A1, NFATC1, IRS1,
ESRRA, MYO1C, PDGFB, CD28, PAPPA, MFAP5, RNASE4, CEP20, TMEM255A, ANKRD11, SORBS2, SLC9A9, OPHN1, ERMP1, CHD7, CYTH3, BMP6, SNAP25, PDAP1, ANK2, NLK, POU4F2, ELFN1, ATG101, MEGF9,
RTF1, CSNK1G3, PXMP4, TTLL7, CAB39, ATF7IP2, WSB1, ATXN1L, AP4E1, ANK3, TMEM154, CUL3, MIDEAS, LMO4, PIP4P2, ZC3H7A, KIF1B, SECISBP2L, CRNKL1, TUBD1, DLC1, UCK2, LRIG1, SYT11, MATCAP2,
KLF9, OLFM3, MGAT4A, FAM43A, ZNRF1, CYP4F22, VPS13C, OSBPL11, AUTS2, NDRG4, SMG7, PAQR3, NCOA3, TPD52L3, DPH3, WDR89, PSMD9, PNRC2, MON2, SOCS6, CPEB2, ARL3, NDFIP1, GAREM1, GFM1,
FZD10, CDADC1, CHSY3, UBR3, UNC13B, HIGD1A, RNMT, PPP1CC, USP3, FZD4, POU2AF1, SYPL1, UNC80, BET1L, TEX261, NUFIP1, EPG5, CELF1, RELN, PIK3C2B, ETS1, PDPK1, MAGEE1, ZFP82, PLAG1,
RNF44, FGF8, MXD1, GRIK3, SLC71A2, CASKIN1, YWHAE, CHUK, ZFPM2, PEX13, EIF4E, KLHDC10, USP15, AP1AR, ULK2, WNT5A, RPE65, SEH1L, NPTX1, SMAD1, THSD7A, YTHDF1, AKIRIN2, ARFIP1, ELOVL7,
BHLHE41, MYT1L, TRIP12, SPOPL, MRTFB, RASSF3, CNTLN, CPEB3, PXYLP1, ACVR2A, LRP6, GRIK2, GCC2, PTGER3, CELF2, SMAD7, IGDCC4, EN1, HNRNPK, CYYR1, NYAP2, COPS2, SARAF, HELZ, R3HDM2,
FIGNL2, PEX5L, IP6K3, PSMD5, FXR1, MYLK, SPATA2, SLC11A2, ZC3HAV1, TOX4, GGA3, CIT, ZNF654, DDX3X, ZBTB14, PRDM4, CAV1, FGFR1, TOX, OTUD1, PFN2, DDX3Y, SYP, TSC1, INSR,
PDGFD, MIP, PRDM15, CD2AP, SAMD12, PRDM2, SSR1, GPN1, ATXN7L1, PURA, TSHZ2, GAB2, ZCCHC3, ACTG1, MCMBP, CDC23, ST8SIA1, STX7, BRCA1, PANK1, LPGAT1, ATG14, MRTO4, ICE1, MIPOL1,
OXSR1, RBL2, ARHGAP42, MEPCE, ARID3B, FLRT2, TWF1, SFMBT2, OSBPL6, IPO7, SMPD3, LFNG, SLC39A14, PRKAR1A, NAV2, TBC1D15, MTMR10, MFN2, RFX7, PTPN5, ATG2B, BMPR2, RBBP5, PGM2L1, PTPRE,
ZNF622, TCF7L2, FAM110A, FOXJ3, MYB, TANC2, CAMK2A, RAPGEF5, WIPF3, NR3C2, EN2, CHIC1, ACVR2B, EYA4, RYBP, LCORL, APPL1, SMAD4, MED20, KCNJ14, XPO4, XPO7, PPP6C, CNBP, UBE4B,
ZNF473, KMT2D, STX1B, RTL6, CDK19, SEPTIN2, JAZF1, GRB2, USP9X, RARG, ARMCX3, PCDH19, RASGEF1B, SOS2, VCF1, AAK1, KIAA1549, TPM4, HTRA3, CUL2, G0S2, ZFR, C6orf120, LPP, KCNC4,
USP7, SLC23A2, CACNA1B, CEP57, RBMS1, MAP3K13, PRTG, GNAI3, TSPAN13, EIF4H, CCDC7, ARIH1, GCSH, HDGF, DESI1, ZCCHC4, VWA8, CDK4, BICD2, CREBRF, TIMM10B, PIK3R1, PTCH1, NTNG1, GNB1,
STX17, ANKRD40, PNPO, HUWE1, BEX3, TIA1, TMEM126B, TIPARP, CAMK2G, NXN, EFR3A, SHANK3, RAB11FIP5, SYNPO2L, SP8, AP3M2, SNX29, SOBP, UFM1, SLC7A2, LMO7, WEE1, HDAC4, MRAS, COL4A1,
LRRFIP1, IPPK, TMEM185B, ERF, MPZL1, TTBK2, RAB10, PEAK1, PHACTR2, PPP1R12C, PSEN1, ZNF10, HMGA2, PTPRB, DUOX2, ENAH, PDE10A, ALG13, CPSF6, BCL6B, ZBTB18, RETREG3, ITGA7, EPHB1, TMOD1,
KCTD15, ENHO, FMOD, CDV3, RBPMS2, CDC25A, MAF1, CDC42SE1, HECTD1, ZMYM3, OGDH, NRCAM, BEND6, AMOTL1, KATNBL1, ZBTB44, RABL3, ZFP1, C17orf75, ZBTB33, PKHD1, PALM2AKAP2, NEXMIF, PRKG1, TIGIT,
SHCBP1, CRISPLD2, MEF2A, SLITRK3, NCAN, TMEM25, NRG2, RTL3, ANKRD44, HECTD4, RNF111, FASTKD2, TLCD5, CNGB3, CTNNB1, MTX3, QKI, ATP2A2, SLC25A44, USP37, DPYSL2, TGIF2, GLG1, FBXL20, SCARB2,
HMG20A, RTL5, PDIK1L, CACNA1I, FBXO21, DNAAF9, COPZ1, JMJD1C, RIGI, RIMKLA, AMOTL2, FOXP4, TAB2, RRM1, RFLNB, SCN2B, GRIA4, CHAD, SEMA5A, HMGB3, CCPG1, RDH10, SLC25A39, WNK3, GPATCH8,
ZNF641, SYT3, EOGT, TLE4, RIPOR2, GLIS3, AKAP12, SWAP70, FRK, AGPS, KIF21B, RNF138, ARNT, AMPD2, BNC2, TSTD2, MAP2K1, SMAD5, DOCK3, ARID2, SLC1A4, HIVEP2, ARHGAP20, OGT, DIAPH1,
SYNJ2BP, ZNF275, FAM216B, MYO10, ADAMTS5, SCN1B, NUP50, AP1S3, PPP3CA, CBL, PIP5K1A, JADE1, BARX2, TBC1D20, GPX8, CTTNBP2NL, JCAD, RASGRF1, DCUN1D3, NEURL1B, WNT5B, BCAT1, BRWD3, REST, MAF,
TMEM135, HOOK3, NEMP1, DUSP19, ACSL4, THRB, ENY2, EDAR, TRIM33, CNOT6L, BCL2L15, STAC2, MID1, FAIM2, ARB2A, CACNA1C, SLC7A14, PREB, KCMF1, BLCAP, ZMAT3, POPDC1, REEP2, FAM13A, PLXDC1,
HSPG2, KIAA1549L, GNAZ, UNC5B, DCUN1D4, CACNA1E, ELF4, TULP4, ALKBH5, ERI1, USP31, NPAS3, WDR76, KLF6, NSL1, RELT, KCND1, PHF19, RBPJL, ZFHX4, DLGAP2, BANP, ZNF831, MAPRE1, SDK1,
THSD4, BCL2L2, PLEKHH1, UBN2, PODXL, NFIB, TACC1, DRP2, GJC1, SESTD1, FKBP4, ABL2, CPD, ONECUT2, LIN54, PGR, PCYOX1, ZNF697, KCNA6, ENPP1, UBE2QL1, GFRA1, COL19A1, CELSR2, CCND1,
WDR82, TOR1AIP2, SLAIN2, IGF2BP1, CPEB4, FBXW2, FAM219A, TNRC6B, MARVELD1, FMN1, OTULINL, NRP2, TGFBR1, AGGF1, PDE4D, KIF5C, ESRRG, SRSF1, SLC4A7, TFAP4, RNF125, DCP1A, SHANK2, ARMH3, TRAF3,
PPP1R16B, IL10RA, GATAD2B, LDLRAD4, CSRNP3, LRATD1, MRO, MTDH, SMAD3, VMA21, TAOK1, PRKCE, GRSF1, SPRED1, ZNF609, TARDBP, PURB, PAPSS2, ABI2, YIPF6, PPARA, MBNL3, RPS6KA3, INO80D, CALN1,
AKT3, ARPIN-AP3S2, AP3S2, CHD5, CLSPN, TMEM242, ADGRL1, TMEM121B, PPM1E, UBFD1, YES1, ZMIZ1, AFF2, ZNF512B, ZNF148, JDP2, SGMS2, TMEM237, HAP1, AGO1, PEG10, ERC2, PATJ, FOXP2, MOB1B,
SLC6A4, DICER1, TRAF6, MED12L, ARHGAP19, DOK6, TTYH3, RAB11FIP1, STRBP, MAP3K2, NUFIP2, SPRY3, NFAT5, RC3H1, KSR2, PPP1R3B, MXD4, PRP4K, TM4SF18, RAB11FIP4
